Drug targets in DrugBank (Homo sapiens), drug, status and target genes

BMS-919373 (status not stated): KCNA5
Dalfampridine (approved): KCNC3, KCNA2, KCNA6, KCNA7, KCNA10, KCNA3, KCNA4, KCNA1, KCND2, KCND3, KCNA5, KCND1, KCNC1, KCNC2, KCNB1, KCNB2
Amiodarone (approved): KCNH2, PPARG, PPARA, CACNA1I, CACNA1C, PPARGC1B, ADRB1
Astemizole (approved, withdrawn): KCNH2, KCNH1, MAPT, HRH1
Azimilide (status not stated): KCNH2, KCNQ1, KCNE1
Bepridil (approved, withdrawn): KCNH2, CACNA2D2, PDE1B, TNNC1, PDE1A, CACNA1H, CALM1, KCNQ1, ATP1A1, CACNA1A
Chlorobutanol (approved): KCNH2
Cipargamin (status not stated): KCNH2, ADORA3
Disopyramide (approved): KCNH2, KCND2, CHRM2, KCND3, CHRM3, CHRM1, SCN5A, ORM2
Erythromycin (approved): KCNH2, MLNR
Fluvoxamine (approved): KCNH2, SLC6A4
Ginsenoside Rg3 (status not stated): KCNH2
Hydroxyzine (approved): KCNH2, HRH1
Ibutilide (approved): KCNH2, KCNH6, KCNH7, KCNJ11, CACNG1, CACNA2D1, CACNA1C, CACNB1, KCNK6, KCNK1
Isavuconazole (approved): KCNH2, KCNJ6, KCNJ11, KCNJ9, KCND3, KCNQ1, KCNA5, SCN5A, CACNA1C
Ketoconazole (approved): KCNH2, NR1I2, NR1I3, CYP17A1, CYP21A2, AR
Loratadine (approved): KCNH2, HRH1
Nerispirdine (status not stated): KCNH2, SCN11A
Pentoxyverine (approved, withdrawn): KCNH2, OPRM1, SCN1A, SIGMAR1, OPRK1
Phenytoin (approved): KCNH2, SCN1A, SCN3A, NR1I2, SCN1B, SCN5A, SCN8A, CACNA1C, SCN2A, GABRA1
Pitolisant (approved): KCNH2, HRH3
Potassium nitrate (approved): KCNH2
Procainamide (approved): KCNH2, DNMT1, SCN5A
Propafenone (approved): KCNH2, SCN5A, ADRB1, ADRB2
Sotalol (approved): KCNH2, ADRB1, ADRB2
Tecastemizole (status not stated): KCNH2, HRH1
Terfenadine (approved, withdrawn): KCNH2, CHRM2, CHRM3, CHRM1, CHRM4, CHRM5, HRH1
Vernakalant (approved): KCNH2, KCND3, KCNA5, SCN5A
Vesnarinone (status not stated): KCNH2, PDE3A
Chlorpropamide (approved): KCNJ10, ABCC8
Glipizide (approved): KCNJ10, PPARG, ABCC8
Gliquidone (approved): KCNJ10, KCNJ8, ABCC8
Glisoxepide (status not stated): KCNJ10, KCNJ8, INS
Glymidine (approved): KCNJ10, ABCC8, KCNJ1
Mitiglinide (status not stated): KCNJ10, PPARG, ABCC8
Tolazamide (approved): KCNJ10, ABCC8
Glimepiride (approved): KCNJ11, ABCC8, ABCC9, KCNJ1
Levosimendan (approved): KCNJ11, TNNC1, KCNJ8, PDE3A
Thiamylal (approved): KCNJ11, KCNJ8, GABRA1, GABRG3
Dofetilide (approved): KCNJ12, KCNH2, KCNK2
